Organism: Homo sapiens
Source: Harmonizome dataset Sanger Dependency Map Cancer Cell Line Proteomics
Set type: cell line
Association: gene-cell line associations by differential expression of genes across cell lines
Measurement: protein expression by mass spectrometry

Higher abundance (99):
- HOGA1 (4-hydroxy-2-oxoglutarate aldolase 1)
- SMNDC1 (survival motor neuron domain containing 1)
- SLC39A10 (solute carrier family 39 member 10)
- HAO2 (hydroxyacid oxidase 2)
- NPM1 (nucleophosmin 1)
- PLD3 (phospholipase D family member 3)
- LOC105374084
- CDK4 (cyclin dependent kinase 4)
- DNAJB14 (DnaJ heat shock protein family (Hsp40) member B14)
- HNRNPA0 (heterogeneous nuclear ribonucleoprotein A0)
- SLC4A2 (solute carrier family 4 member 2)
- LAMTOR5 (late endosomal/lysosomal adaptor, MAPK and MTOR activator 5)
- KIF23 (kinesin family member 23)
- FSAF1 (40S small subunit processome assembly factor 1)
- ZNF326 (zinc finger protein 326)
- KHDRBS1 (KH RNA binding domain containing, signal transduction associated 1)
- KMT2B (lysine methyltransferase 2B)
- MTFR1L (mitochondrial fission regulator 1 like)
- RPLP1 (ribosomal protein lateral stalk subunit P1)
- ZNF638 (zinc finger protein 638)
- RWDD1 (RWD domain containing 1)
- SMIM8 (small integral membrane protein 8)
- TIMM8B (translocase of inner mitochondrial membrane 8 homolog B)
- NOLC1 (nucleolar and coiled-body phosphoprotein 1)
- ATP6V0A2 (ATPase H+ transporting V0 subunit a2)
- C19orf53 (chromosome 19 open reading frame 53)
- NUMBL (NUMB like endocytic adaptor protein)
- POLR1D (RNA polymerase I and III subunit D)
- ANKRD30B (ankyrin repeat domain 30B)
- GRPEL1 (GrpE like 1, mitochondrial)
- STAG2 (STAG2 cohesin complex component)
- NFIB (nuclear factor I B)
- LOC646626
- PPOX (protoporphyrinogen oxidase)
- MUL1 (mitochondrial E3 ubiquitin protein ligase 1)
- IWS1 (interacts with SUPT6H, CTD assembly factor 1)
- BRAT1 (BRCA1 associated ATM activator 1)
- RSRC2 (arginine and serine rich coiled-coil 2)
- UTP3 (UTP3 small subunit processome component)
- AHCTF1 (AT-hook containing transcription factor 1)
- GYG1 (glycogenin 1)
- FLRT3 (fibronectin leucine rich transmembrane protein 3)
- BMS1 (BMS1 ribosome biogenesis factor)
- NUP98 (nucleoporin 98 and 96 precursor)
- CEBPD (CCAAT enhancer binding protein delta)
- MRPL12 (mitochondrial ribosomal protein L12)
- PHF5A (PHD finger protein 5A)
- POC1B (POC1 centriolar protein B)
- SLTM (SAFB like transcription modulator)
- WDR46 (WD repeat domain 46)
- ZKSCAN1 (zinc finger with KRAB and SCAN domains 1)
- RRP1B (ribosomal RNA processing 1B)
- CHMP1B (charged multivesicular body protein 1B)
- SAFB (scaffold attachment factor B)
- RANBP2 (RAN binding protein 2)
- PPHLN1 (periphilin 1)
- NOC3L (NOC3 like DNA replication regulator)
- SF3A1 (splicing factor 3a subunit 1)
- MPHOSPH10 (M-phase phosphoprotein 10)
- HSDL1 (hydroxysteroid dehydrogenase like 1)
- NUP62 (nucleoporin 62)
- TOX4 (TOX high mobility group box family member 4)
- NOP14 (NOP14 nucleolar protein)
- BYSL (bystin like)
- CRACR2B (calcium release activated channel regulator 2B)
- ACTG1P22 (actin gamma 1 pseudogene 22)
- SACK1H (scaffolding CK1 anchoring protein H)
- RALBP1 (ralA binding protein 1)
- HNRNPC (heterogeneous nuclear ribonucleoprotein C)
- SLX9 (SLX9 ribosome biogenesis factor)
- SMPX (small muscle protein X-linked)
- ALDH1A1 (aldehyde dehydrogenase 1 family member A1)
- ISYNA1 (inositol-3-phosphate synthase 1)
- POLR2I (RNA polymerase II subunit I)
- HNRNPDL (heterogeneous nuclear ribonucleoprotein D like)
- ZNF148 (zinc finger protein 148)
- RABGAP1 (RAB GTPase activating protein 1)
- TMEM33 (transmembrane protein 33)
- FTL (ferritin light chain)
- SLC6A16 (solute carrier family 6 member 16)
- NUP214 (nucleoporin 214)
- PINX1 (PIN2 (TERF1) interacting telomerase inhibitor 1)
- WDR76 (WD repeat domain 76)
- SYF2 (SYF2 pre-mRNA splicing factor)
- WDR75 (WD repeat domain 75)
- RPS19P3 (ribosomal protein S19 pseudogene 3)
- NOL7 (nucleolar protein 7)
- OR52N2 (olfactory receptor family 52 subfamily N member 2)
- DAG1 (dystroglycan 1)
- ITFG1 (integrin alpha FG-GAP repeat containing 1)
- SAFB2 (scaffold attachment factor B2)
- USP36 (ubiquitin specific peptidase 36)
- DNTTIP2 (deoxynucleotidyltransferase terminal interacting protein 2)
- HNF1A (HNF1 homeobox A)
- EMID1 (EMI domain containing 1)
- SON (SON DNA and RNA binding protein)
- HELZ2 (helicase with zinc finger 2)
- NHP2 (NHP2 ribonucleoprotein)
- ISCU (iron-sulfur cluster assembly enzyme)

Lower abundance (96):
NUDT21, ITCH, SMARCD2, ACTR6, FBXO30, TNPO2, RSU1, PRKAR2B, MED18, ERCC3, PRPF38B, NUBP2, CDK1, FNDC3B, VPS45, TBL1XR1, CDK2, DNAH11, MED24, SNX15, SLC7A3, DCTN5, OTUD4, RAC1, RAB3GAP1,
CDC23, RALA, AK9, ZDHHC13, RAB1C, PKHD1, MBD2, RAB5B, PIK3R2, ADO, TUBGCP4, NDE1, S100A6, AFG2A, IRS2, LRP10, AIMP2, PIGBOS1, UBE2T, SH3PXD2B, GDAP1, UBR5, EIF2B1, NISCH, ERO1B,
ACP2, EOGT, VMA21, HNRNPUL2, VPS25, XXYLT1, NAA25, USP29, CDC42, YKT6, SMARCA4, SCOC, POU2F1, PPP1R12BP1, TAGLN2, TRMT2A, UBE2B, CTNNA1, SURF1, CAPZA2, EBAG9, PTGR2, MMAA, IFIT3, HDAC2,
CMAS, OXCT1, TMEM98, MED12, UNK, KIF11, TGFB1, FADD, VPS28, NSL1, CUX1, MYL6B, ABCF3, GHDC, TRIQK, CLIP2, EXOC1, TAPBPL, FN3KRP, SMARCB1, ZFAND1

Set: MES-SA
cell line derived from Other Sarcomas Tumour (Cell Model Passports, SIDM00625)
Link: https://cellmodelpassports.sanger.ac.uk/passports/SIDM00625
